GO term: one-carbon metabolic process
Species: Bos taurus
Database: Gene Ontology annotations
Description: The chemical reactions and pathways involving the transfer of one-carbon units in various oxidation states.
Identifier: GO:0006730
Synonyms: one carbon metabolic process; one carbon metabolism; one-carbon metabolism; one-carbon transfer metabolic process; one-carbon transfer metabolism
Parent terms: is a small molecule metabolic process
Child terms with annotated genes: tetrahydrofolate interconversion (6)
Aspect: biological process
Evidence codes: IBA biological aspect of ancestor; IEA electronic annotation; ISS sequence or structural similarity

Genes annotated directly (7):
- ALDH1L1 (aldehyde dehydrogenase 1 family member L1): involved in, IEA
- ALDH1L2 (aldehyde dehydrogenase 1 family member L2): involved in, IEA
- LOC112443696 (glycine N-methyltransferase): involved in, IBA
- MTHFD1 (methylenetetrahydrofolate dehydrogenase, cyclohydrolase and formyltetrahydrofolate synthetase 1): involved in, IEA
- SFXN1 (sideroflexin 1): acts upstream of, ISS
- SFXN3 (sideroflexin 3): acts upstream of, ISS
- SHMT2 (serine hydroxymethyltransferase 2): involved in, IEA; ISS

Further genes annotated to more specific terms (5):
- MTHFR (methylenetetrahydrofolate reductase)
- MTHFD2 (methylenetetrahydrofolate dehydrogenase (NADP+ dependent) 2, methenyltetrahydrofolate cyclohydrolase)
- SHMT1 (serine hydroxymethyltransferase 1)
- MTHFD2L (methylenetetrahydrofolate dehydrogenase (NADP+ dependent) 2 like)
- MTHFD1L (methylenetetrahydrofolate dehydrogenase (NADP+ dependent) 1 like)
